Decreased Inferior Colliculus Size MP:0009038
Mus musculus, Enrichr library MGI Mammalian Phenotype Level 4 2024

Set type: genes associated with a phenotype
Resource: http://www.informatics.jax.org/

Genes (9):
- Fgf17 (fibroblast growth factor 17)
- Kat6b (K(lysine) acetyltransferase 6B)
- Foxb1 (forkhead box B1)
- Pax5 (paired box 5)
- Fgfr1 (fibroblast growth factor receptor 1)
- En1 (engrailed 1)
- Otx1 (orthodenticle homeobox 1)
- En2 (engrailed 2)
- Mid1 (midline 1)
